Organism: Homo sapiens
Source: Enrichr library Rummagene transcription factors
Set type: gene sets mined from supplementary tables of open-access papers
Resource: https://rummagene.com/

Genes (13):
- ABLIM3 (actin binding LIM protein family member 3)
- BMP2 (bone morphogenetic protein 2)
- FOS (Fos proto-oncogene, AP-1 transcription factor subunit)
- GTF2H5 (general transcription factor IIH subunit 5)
- HNF4A (hepatocyte nuclear factor 4 alpha)
- MYOCD (myocardin)
- NFATC2 (nuclear factor of activated T cells 2)
- NFE2L3 (NFE2 like bZIP transcription factor 3)
- PAX5 (paired box 5)
- PPARG (peroxisome proliferator activated receptor gamma)
- TAF4B (TATA-box binding protein associated factor 4b)
- TCEA2 (transcription elongation factor A2)
- THRB (thyroid hormone receptor beta)

Gene set: PMC10335677-pbio.3002161.s011.xls-SETD1A-KD DEGs-Transcription By RNA Pol II AR
Study: PMC10335677
